# disseminated intravascular coagulation

Organism: Drosophila melanogaster
Source: Alliance of Genome Resources disease annotations
Evidence codes: IEA electronic annotation

A disorder characterized by procoagulant substances entering the general circulation causing a systemic thrombotic process. The activation of the clotting mechanism may arise from any of a number of disorders. A majority of the patients manifest skin lesions, sometimes leading to PURPURA FULMINANS.

Associated genes (19):
- Spn28Da (Serpin 28Da): implicated via orthology, IEA based on SERPINC1 (Hsa), serpinc1 (Dre)
- CG34355 (uncharacterized protein): implicated via orthology, IEA based on THBD (Hsa)
- Tg (Transglutaminase): implicated via orthology, IEA based on F13A1 (Hsa)
- Spn28Dc (Serpin 28Dc): marker via orthology, IEA based on Serpine1 (Rno)
- Spn28Db (Serpin 28Db): implicated via orthology, IEA based on SERPINC1 (Hsa)
- Spn38F (Serpin 38F): implicated via orthology, IEA based on SERPINC1 (Hsa)
- Spn88Eb (Serpin 88Eb): implicated via orthology, IEA based on SERPINC1 (Hsa), serpinc1 (Dre)
- CG13748 (uncharacterized protein): marker via orthology, IEA based on Tfpi (Rno)
- Spn28B (Serpin 28B): implicated via orthology, IEA based on SERPINC1 (Hsa)
- Spn42Dd (Serpin 42Dd): implicated via orthology, IEA based on SERPINC1 (Hsa)
- Spn88Ea (Serpin 88Ea): implicated via orthology, IEA based on SERPINC1 (Hsa), serpinc1 (Dre)
- Spn43Aa (Serpin 43Aa): implicated via orthology, IEA based on SERPINC1 (Hsa)
- knk (knickkopf): implicated via orthology, IEA based on THBD (Hsa)
- Spn31A (Serpin 31A): implicated via orthology, IEA based on SERPINC1 (Hsa)
- Spn53F (Serpin 53F): implicated via orthology, IEA based on SERPINC1 (Hsa)
- Spn28F (Serpin 28F): implicated via orthology, IEA based on SERPINC1 (Hsa)
- Spn27A (Serpin 27A): implicated via orthology, IEA based on SERPINC1 (Hsa)
- nec (necrotic): implicated via orthology, IEA based on SERPINC1 (Hsa)
- Spn47C (Serpin 47C): implicated via orthology, IEA based on SERPINC1 (Hsa)

Identifier: DOID:11247
Synonyms: Consumption Coagulopathies; Consumption Coagulopathy; defibrination syndrome; DIC; diffuse or disseminated intravascular coagulation
Parent terms: is a blood coagulation disease; is a hemorrhagic disease; is a thrombophilia
